ELOA3DP (Homo sapiens): relations recorded in curated interaction databases

ELOA3DP interacts with RNF123 (BioGRID) [PMID 29676528].